Organism: Homo sapiens
Source: DisGeNET, all sources
Class: Neoplastic Process

Score 0.1 to 0.3 (6):
BRAF CTNNB1 NF2 PDGFB SMARCB1 SUFU

Disease: Neoplasm of the anterior pituitary
UMLS: C4023205
